Organism: Mus musculus
Source: miEAA, GO Annotations indirect mature

microRNAs (29):
mmu-miR-467g, mmu-miR-216b-5p, mmu-miR-1a-3p, mmu-miR-494-3p, mmu-let-7b-5p, mmu-miR-292a-5p, mmu-miR-466d-3p, mmu-miR-376c-3p, mmu-miR-182-5p, mmu-miR-31-5p, mmu-miR-30e-5p, mmu-miR-3470b, mmu-miR-330-5p, mmu-miR-326-3p, mmu-miR-5101, mmu-miR-466a-3p, mmu-miR-466m-3p, mmu-miR-290a-5p, mmu-miR-218-5p, mmu-miR-669f-3p, mmu-miR-467f, mmu-miR-124-3p, mmu-miR-96-5p, mmu-miR-466e-3p, mmu-miR-129-5p,
mmu-miR-297b-3p, mmu-miR-466f-3p, mmu-miR-466o-3p, mmu-miR-216a-5p

microRNA set: retinal bipolar neuron differentiation (GO:0060040)
